# lysine-tRNA ligase activity

Organism: Candidozyma auris
Source: Gene Ontology annotations
Aspect: molecular function
Evidence codes: IEA electronic annotation

Catalysis of the reaction: ATP + L-lysine + tRNA(Lys) = AMP + diphosphate + L-lysyl-tRNA(Lys).

Genes annotated directly (2):
- CJI97_002539: enables, IEA
- CJI97_004721: enables, IEA

Identifier: GO:0004824
Synonyms: lysyl-tRNA synthetase activity
Parent terms: is a aminoacyl-tRNA ligase activity
